Transcription factor: Neurog3 (neurogenin 3)
Species: Mus musculus
Database: TFLink, small-scale evidence

Targets (6):
- Pax4 (paired box 4): inferred by curator [TRRUST]; PMID 12837760, 29087512
- Atoh8 (atonal bHLH transcription factor 8): inferred by curator [TRRUST]; PMID 18560595, 29087512
- Neurod1 (neurogenic differentiation 1): inferred by curator [TRRUST]; PMID 29087512, 10757813
- Insm1 (insulinoma-associated 1): inferred by curator [TRRUST]; PMID 29087512, 17300785
- Vsx2 (visual system homeobox 2): inferred by curator [TRRUST]; PMID 19028584, 29087512
- Insm2 (insulinoma-associated 2): inferred by curator [TRRUST]; PMID 29087512, 21343251
